clathrin light chain binding
Sus scrofa, Gene Ontology annotations

Binding to a clathrin light chain.

Identifier: GO:0032051
Parent terms: is a clathrin binding
Aspect: molecular function
Evidence codes: IBA biological aspect of ancestor; IEA electronic annotation

Genes annotated directly (1):
- CLTC (clathrin heavy chain): enables, IEA; IBA

Genes annotated directly: enables, IEA (5):
CALY HIP1 HIP1R NSG1 NSG2
